Organism: Homo sapiens
Source: Harmonizome dataset CCLE Cell Line Gene CNV Profiles
Set type: cell line
Association: gene-cell line associations by copy number variation of gene across cell lines
Measurement: copy number variation by microarray

High copy number (593):
KRT6C KRT81 KRT82 KRT83 KRT86 DAZAP2 SMAGP LOC283335 BIN2 TNS2 GALNT6 KRT84 CSAD KRT18 KRT6A PARD3 POU6F1 RARG SOAT2 KRT2 KRT7 KRT5 KRT8 ITGB7 SLC4A8
ZNF740 LINC00838 ANKRD26 CELA1 SPRYD3 IGFBP6 KRT75 KRT6B KRT74 KRT73 KRT71 KRT72 YARS2 PKP2 ABI1 APBB1IP FAM238B PDSS1 GAD2 FAM238A MYO3A ALG10 SYT10 TFCP2 CUL2
CREM KRT79 KRT78 EIF4B KRT1 KRT3 KRT4 KRT76 KRT77 DNM1L TENM2 KRT85 FRAS1 ATP23 LOC100506844 TNIP1 IKZF5 PSTK FAM238C PIP4K2C LINC00351 ACADSB HMX3 BUB3 HMX2
MIR26A2 CTDSP2 SLC26A10P ARHGEF25 DTX3 B4GALNT1 MIR4273 LINC00870 MIS18BP1 SNORD127 FKBP3 PRPF39 FANCM AVIL TSFM EEF1AKMT3 METTL1 CYP27B1 LINC00960 FRG2C SHQ1 CCNY PROK2 GPR27 MIR1284
EIF4E3 GXYLT2 PPP4R2 KLHL28 TOGARAM1 FAM86DP RYBP TGS1 MIR1324 TSPAN31 AGAP2-AS1 OS9 AGAP2 CDK4 MARCHF9 FOXP1 DORIP1 SLC25A35 RANGRF RPL10L LINC00324 AURKB TAFA4 PFAS CTC1
FSCB MIR3136 TMF1 CNTROB TRAPPC1 ALOX12B MIR4314 ALOX15B GUCY2D HES7 VAMP2 PER1 ALOXE3 LINC00964 ZNF572 SQLE PTGS2 PLA2G4A UBA3 TMEM107 BORCS6 MIR4521 FRMD4B ARHGEF15 XPNPEP2
APOBEC4 SMG7-AS1 NCF2 SMG7 ARPC5 CNTN3 MIR548Y KCNAB3 CHD3 SCARNA21 LOC284023 EOGT KDM6B CYB5D1 NAA38 TMEM88 ZNF717 TSEN15 COLGALT2 ARL6IP5 LMOD3 EDEM3 RWDD3 OCLM ODR4
PDC SNORA67 SENP3-EIF4A1 SNORD10 EIF4A1 SNORA48 SENP3 TNFSF13 SOX15 CD68 MPDU1 C1orf21 ATP1B2 TLCD4 ALG14 PRG4 TPR WRAP53 RPL29P2 KLHL38 GS1-279B7.1 IVNS1ABP PDE4DIP ZHX1 ZHX1-C8orf76
ANXA13 SAT2 TNFSF12 TNFSF12-TNFSF13 LINC00648 NLGN2 POLR2A SLC35G6 SPEM2 SPEM1 CHRNB1 ZBTB4 FXR2 TMEM102 FGF11 SHBG LOC729970 CNN3 FAM91A1 PLSCR3 TMEM256-PLSCR3 TMEM256 TNK1 TRIB1 HMCN1
MIR4307 TLCD4-RWDD3 PDZRN3 EFNB3 SLC2A4 EIF5A NEURL4 ACAP1 GPS2 ATAD2 NTAQ1 YBX2 NOVA1 NSMCE2 RGL1 RNF2 NIBAN1 C17orf100 MIR4520-2 ALOX15P1 MIR4520-1 SLC13A5 LOC339166 DERL2 FBXO39
C1QBP XAF1 SLC44A3 TXNDC17 MED31 WASHC5 MDGA2 FBXO32 WSCD1 DNAH2 MIR324 ACADVL GABARAP PHF23 ELP5 CTDNEP1 DVL2 CLDN7 KIAA0753 SPDYE4 CCDC42 FER1L6 LOC728392 MIS12 RPAIN
ALOX12P2 NUP88 TEKT1 OR1G1 PIMREG AIPL1 PITPNM3 RPL26 RNF222 KRABD2 LOC100128288 TP53 DLG4 SEC23A ASGR1 MFSD6L ZNF594 SLC52A1 USP6 ZNF232 LOC100130950 SCIMP NLRP1 ZFP3 OR1A2
OR1D5 SWT1 MYH10 CLEC10A SLC16A11 MIR1253 MIA2 GEMIN2 LOC100288846 TRAPPC6B PNN ODF2L CLCA2 NDEL1 PIK3R6 MITF COL24A1 INCA1 SPAG7 CAMTA2 ENO3 KIF1C OR1D2 LINC01140 LMO4
OR1A1 OR1E2 OR3A1 OR3A2 OR3A3 ASPA SPATA22 OR1E1 OR3A4P TRMT1L LRFN5 FBXO33 RABEP1 CYB5D2 DHX33 ASGR2 RNASEK MIR195 BCL6B MIR497 MIR497HG SLC16A13 LOC100506713 RNASEK-C17orf49 BACC1
ALOX12 HS2ST1 PIK3R5 CLCA4 LINC00645 RAP1GAP2 CLCA1 LINC00639 DHRS7C CFAP52 GLTPD2 PLD2 PSMB6 ATP2A3 SCO1 TMEM220 ADPRM MAGOH2P ANKFY1 ARRB2 MED11 CLUH PAFAH1B1 C17orf107 CHRNE
NTN1 SLC25A11 RNF167 PFN1 GP1BA TMEM95 KCTD11 MIR548I3 UBE2G1 PIRT TMEM238L CLEC14A LINC01364 OR1D4 SSTR1 MYH3 P2RX1 MYH4 PELP1 TRPV3 MYH1 LINC00861 MYH2 ZZEF1 MIR5586
BRDT SH3GLB1 FOXG1 BTBD8 C1orf146 EPHX4 FMR1NB FMR1-AS1 FMR1 RPAP2 GLMN RCVRN CLCA3P GBP3 METTL16 SGSM2 GLP2R MIR514A1 VMO1 ZMYND15 CXCL16 MNT SELENOF MINK1 USP43
COCH LOC100506071 SMTNL2 MYH13 TSR1 SNORD91A SNORD91B SRR P2RX5-TAX1BP3 P2RX5 TAX1BP3 EMC6 MYH8 NCBP3 SHPK TRPV1 TM4SF5 SNORD21 CAMKK1 F3 LINC01551 MIR548I4 MIR510 G2E3 SCFD1
MYBBP1A GGT6 MIR624 AP4S1 STRN3 HECTD1 LRRC8C-DT LRRC8C LRRC8D GEMIN8P4 CTNS EGLN3 NUDT4B LOC100131564 DR1 GFI1 EVI5 DEFA10P STX8 GTF2B RBMXL1 KYAT3 GCLM MIR760 SPNS2
MIR507 MIR506 MIR508 MIR509-1 MIR509-2 MIR509-3 SNORA66 RPL5 PKN2 MTF2 BAZ1A CFL2 GBP1 ZNF326 SPTSSA GSTA2 GBP5 GBP1P1 GBP6 MIR4503 SHISA6 GAS7 SLC25A21-AS1 LRRC8B ABCD3
IGBP1P1 LOC100129046 FNBP1L SPNS3 GBP7 GBP2 EAPP ZNF18 ALOX15 DNAH9 TMED5 CCDC18 MIR514B OVCA2 DPH1 MIR212 MIR132 DIPK1A HIC1 IDS EOLA1-DT GPR33 DTD2 RTN4RL1 LOC284009
ABCA4 PRKD1 EOLA2-DT LRATD2 GBP4 CDC7 HFM1 HSP90B3P BCAR3 DEFA5 ARHGAP29 DNTTIP2 BARHL2 HEATR5A FOXA1 MIR744 ZNF644 PPP2R3C FAM177A1 PRORP PSMA6 MAP2K4 INSM2 NFKBIA EOLA1
MAGEA11 MIPOL1 EOLA2 MIR3183 PAX9 MIR22 MIR22HG TLCD2 TIMM22 SCARF1 PRPF8 RILP MYO1C BHLHA9 SMG6 BRMS1L PTCSC3 TMEM185A RALGAPA1 ARHGAP5-AS1 MIR514A3 MIR514A2 NKX2-8 NKX2-1 SERPINF1
SERPINF2 WDR81 SLC43A2 CRK TRARG1 SNX6 TGFBR3 SRP54 ARHGAP5 NPAS3 SFTA3 MBIP AKAP6 YWHAE USP17L3 NUBPL ABR DOC2B

Low copy number (649):
LOC339298, ARHGEF10L, LOC100129520, LOC100128682, DKFZP434J0226, IGFL2, IGFL3, IGFL4, ZNF321P, ZNF320, IGFL1, ADM5, MIR5088, CPT1C, PRMT1, IRF3, BCL2L12, ZNF611, FLT3LG, SCAF1, ZNF808, PTH2, ALDH16A1, GFY, PIH1D1,
SLC17A7, ZNF137P, RCN3, ZNF701, SNORD34, SNORD33, MIR150, RPS11, SNORD35A, SNORD35B, RPL13A, SNORD32A, NOSIP, RRAS, PRRG2, PRR12, FCGRT, PTGIR, GNG8, DACT3-AS1, DACT3, PRKD2, PNMA8B, PNMA8A, ZNF627,
ZNF833P, ZNF823, ZNF491, ZNF440, CDC27, SUPT3H, MIR4749, PTOV1, PTOV1-AS1, MIR4751, TBC1D17, MIR4750, SIGLEC16, SIGLEC11, TSKS, PAX5, FUZ, MED25, MYBPC2, GPR32, LRRC4B, ASPDH, JOSD2, SYT3, NR1H2,
GARIN5A, EMC10, POLD1, SPIB, CLEC11A, SNORD88C, NAPSA, NAPSB, KCNC3, KLK5, MYH14, KLK14, KLK12, KLK11, KLK10, KLK8, KLK9, KLK3, CTU1, KLK13, KLKP1, SIGLEC7, SIGLEC9, KLK4, SIGLEC17P,
IGLON5, CD33, SIGLECL1, HAS1, CLDND2, LIM2, ETFB, VSIG10L, C19orf84, NKG7, MIRLET7E, MIR125A, MIR99B, FPR1, SPACA6, FPR2, ZNF175, LINC01530, PPP2R1A, ZNF534, SIGLEC10, LOC100129083, ZNF836, ZNF610, MIR643,
ZNF528, ZNF880, SIGLEC6, SIGLEC8, CEACAM18, ZNF616, ZNF350, ZNF613, ZNF614, ZNF432, ZNF615, SHANK1, PARD6G, MELK, ZNF260, ZNF382, ZNF529, LOC644189, MIR769, CCDC61, PGLYRP1, MYPOP, IRF2BP1, FOXA3, NOVA2,
EXOC3L2, NANOS2, SYMPK, DMPK, RSPH6A, LOC388553, SNRPD2, QPCTL, DMWD, SIX5, FBXO46, MIR642A, MIR642B, GIPR, ZNF536, SLC22A2, CD2AP, FAH, LOC100505835, LINC00906, MIR5196, NETO1, FFAR1, ZNF600, MIR641,
TTC9B, CCNP, MAP3K10, KASH5, PPP5C, PPP5D1P, CCDC8, ERVV-1, LINC00662, ZNF653, ACP5, SERTAD1, SERTAD3, HIPK4, PRX, PLD3, ZNF439, ELOF1, PRKCSH, ECSIT, CNN1, ODAD3, ELAVL3, ANGPTL8, TMEM205,
RGL3, RAB3D, PLPPR2, EPOR, SWSAP1, ZNF441, MIR4540, MIR4475, YIPF2, TIMM29, MIR199A1, TMED1, CDKN2D, MIR1238, KRI1, ATG4D, MIR1181, CDC37, TYK2, AP1M2, S1PR5, SLC44A2, PDE4A, ERVV-2, AKT1S1,
MIR4748, MRPL4, AP2A1, ZGLP1, FDX2, RAVER1, TMEM277P, C19orf48P, ACP4, SNORD88B, SNORD88A, KLK1, KLK6, KLK7, IZUMO2, SNAR-B1, SNAR-D, SNAR-B2, CEACAM8, EXOSC5, B9D2, BCKDHA, TMEM91, TGFB1, ZNF766,
ZNF480, ZNF578, ZNF649, ZNF577, KCNJ11, BLVRB, C19orf81, ZNF576, CADM4, SRRM5, ZNF428, LYPD3, ZNF575, ETHE1, PHLDB3, PINLYP, IRGQ, UQCRFS1, ZNF566, LOC728752, TSHZ3, C19orf12, POP4, PLEKHF1, PPP1R13L,
GPR4, RTN2, EML2, EML2-AS1, MIR330, FOSB, PPM1N, ERCC1, POLR1G, PSG3, UBL4A, CD22, ZNF702P, ZNF816, ZNF816-ZNF321P, AKT2, ZNF473, HIF3A, MIA, RAB4B, RAB4B-EGLN2, SNRPA, EGLN2, MIA-RAB4B, ACTMAP,
C19orf47, ZNF69, CCDC159, KANK2, CYP2B7P, SHKBP1, FDPSP2, LTBP4, ZNF160, ZNF415, MIR638, QTRT1, C19orf38, CARM1, ILF3-DT, PNKP, DNM2, ICAM1, PSG8, NUMBL, ITPKC, CEACAM1, CEACAM21, B3GNT8, CYP2A13,
AXL, ERICH4, CEACAM4, DMRTC2, ARHGEF1, DMAC2, LYPD4, CD79A, RPS19, ATP1A3, RABAC1, CEACAM7, PCAT19, CYP2S1, ZNF700, URI1, KCNN4, IRGC, SMG9, PLAUR, MIR4476, ZNF461, VSTM2B, VASP, MARK4,
DPP10, QKI, ZNF468, TSPAN16, COQ8B, SPC24, DOCK6, DTX2, ICAM4, ICAM5, CXCL17, GSK3A, ERF, ZNF526, GRIK5, ZNF574, CEACAM5, CEACAM3, CCDC97, HNRNPUL1, CEACAM6, FPR3, DEDD2, ZNF283, LYPD5,
PRG1, TEX101, SLC12A6, CKM, NBEAL1, ICAM3, CALM3, SPTBN4, ZNF83, IFT22, ILF3, ATF5, EBLN3P, GRHPR, LIPE, CNFN, TMEM145, LOC100505622, MIR4323, POU2F2, SNAR-F, SIGLEC12, ZNF841, XRCC1, CYP2G1P,
ZFP82, TSPAN5, TOPORS, TZMP1, NDUFB6, RIGI, CIC, PRR19, PAFAH1B3, CD177, ITGA9, EXOSC3, TRMT10B, OPA3, GRIK2, ZNF473CR, CYP2F1, MIR548G, ZBTB5, TOMM5, ACO1, MEGF8, XYLB, CYP2B6, KLC3,
FAM95C, IQGAP2, TESC, CABYR, FBXO10, TTC39C, UBE2Q2P16, VRK3, IGFBPL1, ALDH1B1, MIR320C2, LOC728323, POLR1E, SLC39A14, MPP7, FAM201A, ZCCHC7, GUCA1C, HRH4, IMPACT, OSBPL1A, ZNF28, DCAF10, KEAP1, SS18,
PSMA8, ANKRD18A, SLC25A51, PSG1, SETBP1, FRMPD1, PLD5, CCNE1, PSG11, PSG2, PSG10P, PSG7, PSG6, USP35, AQP4, PCAT18, PCNX2, SIGLEC5, LOC100289650, LINC00944, TAF4B, KLK2, LOC440300, GOLGA2P7, AQP4-AS1,
WNK1, LOC729950, CHD6, SORCS1, PSG5, NUP62, IL4I1, CYP2A7, SMOC2, KLK15, KCTD1, LUZP2, LDLR, MC3R, SUMO1P1, ZNF217, FAM209A, FAM209B, RTF2, GCNT7, MIMS2, CASS4, AURKA, CSTF1, CNTNAP3,
LOC284395, SALL4, ZFP64, ZNF521, CIMIP1, SHB, TFAP2C, PFDN4, CBLN4, SPO11, MTRNR2L3, HLA-DQB1, CHST9, ZBP1, MIR3194, DPM1, MOCS3, MIR645, KCNG1, BCAS4, RBM38, RIPOR3, PARD6B, MIR4325, SPATA2,
TRERNA1, PPP4R1L, CEBPB, UBE2V1, PEDS1, PEDS1-UBE2V1, MIR4532, PMEPA1, PCK1, PPDPF, B4GALT6, CTCFL, SLC25A52, BMP7, RAE1, RNF114, GNAS, MIR298, MIR296, GNAS-AS1, SMARCA4, GPC6, ADNP, MIR302F, TTR,
EEF1A2, LOC100506384, SNORD12B, SNORD12C, SNORD12, ZFAS1, DOK5, DSC2, DSC1, TRAPPC8, CYP24A1, RNF125, STX16, NPEPL1, STX16-NPEPL1, CYP2A6, SLC9A8, RAB22A, HASPIN, ARFGEF2, RNF138, MIR4758, DSC3, LOC100652770, COL20A1,
MIR4533, KCNQ2, NELFCD, CHRNA4, ZNFX1, KCNB1, MIR4326, ARFGAP1, ATP9A, ERCC2, FLJ16779, MIR124-3, YTHDF1, BIRC7, MIR3196, NKAIN4, DDX27, PPP1R3D, FAM217B, APCDD1L, SYCP2, CABLES2, RBBP8NL, RPS21, PHF20L1,
LINC00494, MEP1B, LINC00029, LINC01056, MIR1257, DSG1, DSG2, MIR646HG, EDN3, CTSZ, ATP5F1E, ZNF831, LOC642423, CSE1L, B4GALT5, CDH26, MRGBP, OGFR, VAPB, WBP11P1, PSMA7, BHLHE23, HRH3, ADRM1, LAMA5,
DSG4, PRELID3B, SLMO2-ATP5E, TUBB1, TCFL5, DPH3P1, COL9A3, PTPN1, MIR133A2, TSHZ2, SNAI1, SLCO4A1-AS1, SLCO4A1, LSM14B, PREX1, MTG2, CDH2, TPSG1, LINC01242, FAM74A3, SPATA31A3, NFATC2, DSG3, STAU1

Gene list: NCIH2087
